# negative regulation of mitochondrial fusion

Organism: Saccharomyces cerevisiae S288C
Source: Gene Ontology annotations
Aspect: biological process
Evidence codes: IMP mutant phenotype

Any process that decreases the frequency, rate or extent of merging of two or more mitochondria within a cell to form a single compartment.

Genes annotated directly (1):
- UBP12 (putative ubiquitin-specific protease UBP12): involved in, IMP PMID:23317502

Identifier: GO:0010637
Parent terms: is a regulation of mitochondrial fusion; is a negative regulation of organelle organization; is a negative regulation of developmental process
Regulates: negatively regulates mitochondrial fusion
